metal chelating activity
Sus scrofa, Gene Ontology annotations

The formation of bonds from two or more atoms within the same ligand to a metal atom in complexes in which the metal is part of a ring.

Identifier: GO:0046911
Synonyms: metal chelation
Parent terms: is a metal ion binding
Aspect: molecular function
Evidence codes: IEA electronic annotation

Genes annotated directly (1):
- APOE (apolipoprotein E): enables, IEA
